Set: ZFX (part 1 of 2)
Species: Homo sapiens
Database: Harmonizome dataset ChEA Transcription Factor Targets
Description: zinc finger protein, X-linked. This gene on the X chromosome is structurally similar to a related gene on the Y chromosome. It encodes a member of the krueppel C2H2-type zinc-finger protein family. The full-length protein contains an acidic transcriptional activation domain (AD), a nuclear localization sequence (NLS) and a DNA binding domain (DBD) consisting of 13 C2H2-type zinc fingers. Studies in mouse embryonic and adult hematopoietic stem cells showed that this gene was required as a transcriptional regulator for self-renewal of both stem cell types, but it was dispensable for growth and differentiation of their progeny. Multiple alternatively spliced transcript variants encoding different isoforms have been identified, but the full-length nature of some variants has not been determined. [provided by RefSeq, May 2010] (NCBI Entrez Gene Database, 7543)
Link: http://www.ncbi.nlm.nih.gov/gene/7543
Set type: transcription factor
Association: target gene-transcription factor associations from low-throughput or high-throughput transcription factor functional studies
Measurement: association by data aggregation

Genes (3167):
A4GALT, AAMDC, AAMP, AAR2, AARSD1, AASDHPPT, AATF, ABCA2, ABCB4, ABCB8, ABCE1, ABCF2, ABHD10, ABHD17B, ABHD17C, ABHD5, ABHD8, ABL1, ABRA, ABTB2, ACAA1, ACAD8, ACADL, ACADS, ACADSB,
ACAT1, ACBD3, ACBD6, ACER3, ACLY, ACO1, ACOT2, ACOT6, ACOX1, ACP6, ACTB, ACTG1, ACTN4, ACTR1A, ACTR5, ACTR8, ADA, ADAM15, ADAM19, ADAMTSL1, ADAR, ADARB1, ADCK2, ADCK5, ADCY7,
ADGRE5, ADH5, ADI1, ADPGK, ADPRH, ADPRM, ADSL, AEN, AFG1L, AFG3L1P, AFG3L2, AGA, AGBL3, AGBL5, AGFG1, AGFG2, AGGF1, AGL, AGO2, AGPAT2, AGPS, AHCTF1, AHCY, AHCYL1, AHNAK,
AHSA1, AIG1, AJUBA, AK2, AK3, AKAP8L, AKAP9, AKIP1, AKIRIN1, AKR1A1, AKR1B1, AKT1, AKT1S1, AKTIP, ALAS1, ALDH16A1, ALDH3A2, ALDH5A1, ALG1, ALG10B, ALG6, ALG8, ALG9, ALKBH5, ALPK3,
AMBRA1, AMER1, AMFR, AMIGO1, AMZ2, ANAPC1, ANAPC11, ANAPC4, ANAPC5, ANGEL2, ANKLE2, ANKRD11, ANKRD13D, ANKRD26, ANKRD27, ANKRD28, ANKRD34A, ANKRD39, ANKRD40, ANKRD46, ANKRD52, ANKRD54, ANKRD6, ANKS3, ANKZF1,
ANP32E, ANXA7, AP2A2, AP4B1, AP4S1, APBB1, APC, APEX2, API5, APLF, APLP1, APOA1, APOC1, APPBP2, APPL1, ARC, ARCN1, ARF1, ARF4, ARF5, ARF6, ARFGAP1, ARFGAP2, ARFIP2, ARFRP1,
ARGLU1, ARHGAP12, ARHGAP17, ARHGAP35, ARHGAP39, ARHGAP44, ARHGAP8, ARHGDIA, ARHGEF18, ARHGEF40, ARID1A, ARID4B, ARIH2, ARK2N, ARL10, ARL14EP, ARL2, ARL5A, ARL6IP1, ARL6IP4, ARL6IP6, ARL8A, ARL8B, ARMC1, ARPC1A,
ARPC2, ARPC5L, ARPP19, ARRDC1, ARRDC2, ARV1, AS3MT, ASAP1, ASB13, ASB3, ASB6, ASF1A, ASF1B, ASIC3, ASNS, ASPH, ATAD1, ATAD2, ATAD3A, ATAD5, ATF1, ATF2, ATF4, ATG101, ATG14,
ATG16L1, ATG2A, ATG2B, ATG4C, ATIC, ATL2, ATN1, ATOX1, ATP11B, ATP13A1, ATP1B3, ATP2A2, ATP5F1A, ATP5F1B, ATP5F1C, ATP5F1D, ATP5F1E, ATP5MC2, ATP5ME, ATP5MF, ATP5MG, ATP5MK, ATP6V0A2, ATP6V0B, ATP6V0E1,
ATP6V0E2, ATP6V1C1, ATP6V1G1, ATP9B, ATPAF2, ATRAID, ATRIP, ATRN, ATRX, ATXN10, ATXN1L, ATXN2L, ATXN7, ATXN7L3B, AUH, AUNIP, AUP1, AURKB, AVEN, AXIN1, AZI2, B3GALNT1, B3GALNT2, B3GALT4, B3GALT6,
B3GLCT, B4GALNT3, B4GALNT4, B4GALT1, B4GALT2, B4GALT4, B4GALT6, B9D1, BAG1, BAG2, BAG3, BAG4, BAG5, BAK1, BAP1, BAX, BAZ1B, BBS2, BBS5, BBS7, BBX, BCAM, BCAS2, BCAS3, BCL2L1,
BCL7B, BCL7C, BCLAF1, BEND5, BFSP1, BICD1, BICD2, BID, BIK, BIRC3, BIRC6, BLM, BLOC1S1, BLOC1S4, BLTP2, BLTP3B, BLVRA, BMP8B, BNIP2, BNIP3L, BOC, BOK, BOLL, BORCS7, BPHL,
BPNT2, BPTF, BRAT1, BRCA2, BRD1, BRD2, BRD7, BRD8, BRF1, BRI3, BRI3BP, BRME1, BRMS1L, BRPF3, BRWD1, BTAF1, BTBD6, BTBD7, BTF3, BTG3, BTRC, BUB1, BUB3, BUD13, C10orf88,
C11orf24, C11orf58, C11orf68, C12orf57, C14orf39, C16orf95, C17orf75, C19orf12, C19orf44, C19orf47, C1GALT1C1, C1orf115, C1orf159, C1orf198, C1orf216, C1orf56, C1QBP, C1QL1, C1RL, C2CD2, C2orf42, C2orf76, C3orf38, C3orf62, C5orf15,
C5orf47, C6orf120, C7orf25, C9orf50, CA13, CABLES2, CACFD1, CACTIN, CACUL1, CACYBP, CADPS, CALHM6, CALM1, CALR, CAMSAP2, CANX, CAPN10, CAPN2, CAPN7, CAPNS1, CAPRIN1, CARF, CARM1, CARNMT1, CASD1,
CASP2, CASP6, CASP8, CASTOR1, CBFA2T2, CBFB, CBLL1, CBR3, CBS, CBX1, CBX2, CBX3, CBX5, CBX6, CBX7, CC2D1B, CCAR1, CCDC106, CCDC117, CCDC124, CCDC172, CCDC181, CCDC34, CCDC50, CCDC83,
CCDC86, CCM2, CCNA2, CCNB2, CCNE2, CCNI, CCNJL, CCNL1, CCNT2, CCNY, CCS, CCT4, CCT5, CCT6A, CCT7, CCT8, CCT8L2, CD164, CD320, CD63, CD81, CDADC1, CDAN1, CDC25A, CDC27,
CDC42, CDC42SE2, CDC50B, CDCA7, CDCA7L, CDCP1, CDH3, CDIP1, CDK1, CDK2AP1, CDK2AP2, CDK4, CDK7, CDK9, CDKL3, CDKN1C, CDKN2B, CDR2L, CDS2, CDV3, CDX1, CEBPB, CEBPE, CEBPG, CELF1,
CENPC, CENPH, CENPN, CENPS, CEP112, CEP120, CEP126, CEP15, CEP170B, CEP20, CEP41, CEP57, CEP63, CEP68, CEP72, CEP95, CEPT1, CERK, CERKL, CERS1, CERS2, CERS5, CFAP20, CFAP20DC, CFAP36,
CFAP418, CFAP96, CFDP1, CFL1, CFL2, CGAS, CGGBP1, CGRRF1, CHCHD4, CHCHD6, CHD6, CHD9, CHGB, CHIC2, CHMP3, CHMP4B, CHORDC1, CHPF, CHRAC1, CHRNA7, CHST10, CHST14, CHTF8, CHUK, CIAPIN1,
CIB1, CIBAR1, CIMAP1A, CISD1, CISD2, CKAP2L, CKLF, CKS1B, CKS2, CLASRP, CLCN7, CLDN3, CLDN4, CLEC14A, CLINT1, CLIP1, CLIP4, CLK1, CLK3, CLK4, CLN5, CLN6, CLPP, CLPTM1, CLPX,
CLSPN, CLSTN1, CLTC, CMAS, CMPK2, CMTM3, CMTM4, CMTM7, CMTR1, CNBP, CNDP2, CNIH1, CNNM1, CNNM3, CNOT11, CNOT3, CNOT4, CNOT6, CNOT7, CNOT9, CNPY2, CNPY3, COA3, COASY, COBL,
COG8, COLGALT1, COMMD1, COMMD7, COMMD8, COMT, COMTD1, COPB1, COPG2, COPRS, COPS2, COPS4, COPS7A, COPS7B, COPS8, COPZ1, COQ2, COQ3, CORO1B, CORO7, COX14, COX18, COX20, COX5A, COX5B,
COX6C, COX7A1, COX7C, COX8A, COXFA4, CPEB1, CPNE1, CPPED1, CPSF1, CPSF2, CPSF6, CPSF7, CPT2, CR1L, CRACR2B, CREBBP, CREBZF, CRIPTO, CRK, CRMP1, CROT, CRPPA, CRTAC1, CRTAP, CRTC2,
CRTC3, CRY1, CRYL1, CRYZL1, CSE1L, CSNK1D, CSNK2A2, CSNK2B, CSTB, CSTF1, CTBP1, CTBS, CTCF, CTDSP1, CTF1, CTNNAL1, CTPS1, CTPS2, CTSA, CTSB, CTSL, CTSZ, CTTN, CUEDC1, CUEDC2,
CUL1, CUL3, CUL4A, CUL5, CUL7, CWC15, CYB5D2, CYB5R2, CYBA, CYFIP2, CYLD, CYP2R1, CYP7B1, CYTH2, D2HGDH, DAG1, DARS1, DARS2, DAZAP1, DAZAP2, DAZL, DCAF1, DCAF10, DCAF8, DCBLD2,
DCLK2, DCP1B, DCSTAMP, DDAH1, DDB1, DDB2, DDI2, DDOST, DDRGK1, DDX1, DDX11, DDX17, DDX20, DDX21, DDX24, DDX27, DDX28, DDX39A, DDX39B, DDX4, DDX42, DDX5, DDX50, DDX54, DDX56,
DDX59, DDX6, DEF8, DEGS1, DEK, DELE1, DENND11, DENND1A, DENND2A, DENND4C, DENR, DERA, DERL1, DET1, DEXI, DFFB, DGAT1, DGCR2, DGCR8, DGKE, DGKQ, DHDH, DHFR, DHPS, DHX15,
DHX32, DHX35, DHX9, DIAPH3, DICER1, DIDO1, DIP2A, DIP2C, DIPK1B, DIPK2A, DIS3, DIS3L2, DIXDC1, DLAT, DLC1, DLD, DLEU7, DLST, DMRT1, DMTF1, DMWD, DNAAF5, DNAJA2, DNAJB1, DNAJB3P,
DNAJB4, DNAJB6, DNAJB9, DNAJC11, DNAJC18, DNAJC19, DNAJC2, DNAJC28, DNAJC8, DNAL1, DNAL4, DND1, DNM1L, DNMT3A, DNTTIP1, DOLK, DPH3, DPH7, DPM2, DPP8, DPY19L4, DRC4, DRG1, DSCR8, DSE,
DSTN, DSTYK, DTD1, DTD2, DTL, DTWD2, DTX3, DUS4L, DUSP11, DUSP16, DUSP19, DUSP7, DVL2, DYM, DYNC1H1, DYNC1LI2, DYNC2I1, DYNC2LI1, DYNLL2, DYNLRB1, DZIP3, E2F4, E2F5, E4F1, EAF1,
EBNA1BP2, EBPL, ECE2, ECHDC2, ECHDC3, ECI1, ECI2, EDC4, EEA1, EEF1A1, EEF1AKMT2, EEF1D, EEF1E1, EEF2, EEF2KMT, EEFSEC, EEIG1, EFEMP2, EFNA4, EFR3A, EFS, EHHADH, EHMT1, EID1, EID2,
EIF1, EIF1AX, EIF2AK4, EIF2B5, EIF2S1, EIF2S2, EIF3A, EIF3B, EIF3E, EIF3I, EIF3J, EIF3M, EIF4A2, EIF4A3, EIF4E, EIF4E2, EIF4ENIF1, EIF4G1, EIF4G2, EIF4H, EIF5A, EIF5B, ELAVL1, ELAVL2, ELL,
ELMO3, ELOA, ELOVL4, ELOVL7, ELP1, ELP2, EMC10, EMC3, EMC4, EMC8, EMD, EML1, ENDOG, ENG, ENKD1, ENTPD2, ENY2, EOGT, EP400, EPB41L3, EPB41L4A, EPM2A, EPM2AIP1, EPOP, EPPK1,
EPRS1, EPS15L1, ERAL1, ERAP1, ERCC4, ERCC5, ERGIC1, ERH, ERMP1, ERN1, ERO1A, ERRFI1, ESCO1, ESD, ESPN, ESRRB, ETAA1, ETV4, ETV5, EVC, EVL, EVPL, EWSR1, EXO5, EXOC2,
EXOC4, EXOC5, EXOSC2, EXOSC3, EXOSC6, EXT2, EXTL2, F2, FAHD1, FAIM, FAM107B, FAM110B, FAM120B, FAM133B, FAM162A, FAM171B, FAM174A, FAM185A, FAM204A, FAM216A, FAM228B, FAM229B, FAM234A, FAM241A, FAM32A,
FAM3A, FAM53A, FAM53C, FAM76B, FAM8A1, FAM91A1, FANCA, FANCD2OS, FAR1, FARP2, FARSA, FASN, FASTK, FASTKD4, FASTKD5, FAU, FAXC, FBL, FBLN1, FBXL14, FBXL15, FBXL18, FBXL20, FBXL3, FBXL4,
FBXL9P, FBXO25, FBXO3, FBXO30, FBXO31, FBXO34, FBXO38, FBXO4, FBXO41, FBXO42, FBXO45, FBXO6, FBXO7, FBXO8, FBXO9, FBXW2, FBXW4, FBXW5, FBXW8, FCHO2, FECH, FEM1C, FES, FFAR4, FGF22,
FGFBP3, FGFR1OP2, FHIP1B, FHIP2A, FHOD3, FIP1L1, FIS1, FITM1, FJX1, FKBP3, FKBP9, FKBPL, FKRP, FLII, FLNB, FLOT2, FLVCR1, FLYWCH2, FMC1, FMN2, FMR1, FNBP1, FNBP4, FNDC4, FNIP1,
FOXH1, FOXJ3, FOXM1, FOXN2, FOXO1, FPGS, FRMD6, FRS2, FTO, FUBP1, FUBP3, FUCA1, FURIN, FUT2BP, FXN, FXR1, FXR2, FZD5, FZD6, FZR1, G0S2, G3BP1, G6PC3, GAA, GAB1,
GABARAPL1, GABBR1, GADD45A, GADD45GIP1, GAK, GALK1, GALM, GALNT1, GALNT11, GALNT7, GAR1, GAS2L1, GATAD1, GATD1, GBX2, GCA, GCDH, GCFC2, GCLM, GCSH, GDE1, GEMIN4, GET1, GET4, GFOD1,
GFOD2, GFPT2, GGA3, GGNBP2, GIN1, GINS2, GIPC1, GIT1, GIT2, GKAP1, GLDC, GLG1, GLMN, GLO1, GLRX2, GLRX3, GLRX5, GLT1D1, GLT8D1, GLTP, GLUL, GLYR1, GMDS, GMEB2, GMNN,
GMPS, GNA12, GNA13, GNAQ, GNB1, GNG11, GNL2, GNL3, GNPAT, GNPDA2, GOLGA5, GOLM2, GORASP1, GORASP2, GOSR1, GOSR2, GOT1L1, GPALPP1, GPATCH2, GPCPD1, GPD1L, GPR107, GPR150, GPR180, GPRC5C,
GPS1, GPT2, GPX7, GRAMD1A, GRHL2, GRIN2D, GRK4, GRK6, GRSF1, GRWD1, GSK3A, GSPT1, GSR, GSTO1, GSTZ1, GTF2A2, GTF2H5, GTF2IRD1, GTF3A, GTF3C3, GTF3C5, GTPBP1, GTPBP2, GTPBP8, GUCY1A2,
GXYLT1, H1-1, H1-2, H1-5, H2AC15, H2AC20, H2AC25, H2AX, H2BC21, H2BC9, H3C11, H3C8, H4C16, H4C4, H6PD, HACD3, HACE1, HARS2, HAT1, HAUS1, HAUS4, HAUS6, HBEGF, HDAC11, HDAC2,
HDDC2, HDGFL2, HDHD2, HDHD5, HDIP1, HDLBP, HEATR3, HES6, HEXA, HHAT, HIBADH, HIF1A, HIF3A, HIKESHI, HINT1, HIP1R, HIPK1, HMGCLL1, HMGCR, HMGN1, HMGXB4, HNRNPA1, HNRNPA2B1, HNRNPAB, HNRNPF,
HNRNPH1, HNRNPK, HNRNPLL, HNRNPM, HNRNPR, HNRNPU, HNRNPUL1, HOOK1, HOOK2, HP1BP3, HPS6, HR, HROB, HS1BP3, HSD17B12, HSF1, HSF2, HSF5, HSP90AA1, HSP90AB1, HSP90B1, HSPA12B, HSPA13, HSPA14, HSPA4,
HSPA5, HSPA8, HSPA9, HSPBAP1, HSPD1, HUNK, IARS1, IARS2, IBA57, ICAM4, ICE2, IDH3A, IER2, IFFO1, IFNAR1, IFNGR1, IFRD1, IFT122, IFT25, IFT52, IFT81, IFT88, IGF2BP1, IGF2BP2, IGF2BP3,
IGF2R, IGFBP4, IKBKG, IL17B, IL17D, IL23A, ILF2, ILF3, ILKAP, ILRUN, IMMP2L, IMPA2, IMPDH1, INA, INCA1, INCENP, ING4, INHBB, INO80, INPP1, INPP5D, INPP5F, INSIG1, INTS14, INTS15,
INTS2, INTS6, INTS8, IP6K1, IPMK, IPO7, IQCB1, IQCE, IQGAP2, IRAG2, IRAK1, IRAK2, IREB2, IRF2BP1, IRF3, IRF6, ISG20L2, IST1, ISY1, ITCH, ITFG1, ITGA5, ITGB1, ITM2B, ITPK1,
ITPKC, ITSN2, IVD, IWS1, JAGN1, JAK1, JMY, JOSD1, JOSD2, JPH4, JUNB, JUND, KANSL1, KANSL3, KAT14, KAT2A, KAT6A, KAT7, KATNBL1, KBTBD6, KCNB1, KCNK1, KCNK7, KCNQ2, KCTD13,
KCTD17, KCTD18, KCTD3, KCTD5, KDELR1, KDF1, KDM1A, KDM3B, KDM4A, KDM4B, KDM4C, KDM5B, KDSR, KEAP1, KHDC4, KHDRBS1, KHSRP, KIF1B, KIF23, KIF24, KIF5B, KIFBP, KIFC3, KIZ, KLF15,
KLF16, KLF2, KLHDC3, KLHL11, KLHL21, KLHL22, KLHL23, KLHL24, KLHL25, KLHL26, KLHL27, KLHL34, KLHL42, KLHL8, KLHL9, KMT2B, KMT2C, KNOP1, KPNA2, KPNA3, KPNA4, KPNA6, KPNB1, L1TD1, LAMB2,
LAMC2, LAMP1, LANCL2, LAP3, LAPTM4A, LARGE2, LARP4B, LAT2, LATS2, LDAH, LDHB, LDLRAD3, LEFTY2, LEKR1, LENG1, LENG8, LENG9, LETM1, LETM2, LGALSL, LGR4, LIMS1, LIN7C, LIPT1, LIPT2,
LLGL1, LLGL2, LMAN1, LMAN2, LMLN, LNPK, LOC101929327, LONP1, LONP2, LPCAT1, LPP, LRCH3, LRIG3, LRP10, LRP5, LRPAP1, LRRC14, LRRC27, LRRC3, LRRC41, LRRC42, LRRC45, LRRC47, LRRFIP2, LSM10,
LSM11, LSM3, LSM4, LSM6, LSM7, LSM8, LTB4R2, LTBP1, LTC4S, LTN1, LUC7L, LY6E, LY6G6D, LYL1, LYPLA1, LYSMD4, LZTFL1, LZTR1, MACO1, MACROH2A1, MAD2L1, MAF1, MAK16, MALT1, MAN1C1,
MAN2C1, MANBA, MANBAL, MANEA, MANF, MANSC1, MAP10, MAP1S, MAP2K4, MAP2K5, MAP3K2, MAP3K3, MAP4, MAP4K3, MAP4K5, MAP7D1, MAP9, MAPK6, MAPK8IP3, MAPKAPK3, MARCKSL1, MARK2, MARS2, MARVELD2, MASP2,
MAST2, MAT2B, MAU2, MAVS, MAZ, MBD1, MBD3, MBD4, MBLAC2, MBTPS2, MCAT, MCFD2, MCL1, MCM3AP, MCM5, MCM6, MCMBP, MCPH1, MCRS1, MCUR1, MDFIC, MDH1, MDK, MDM2, MDM4,
MDN1, ME2, MED15, MED16, MED17, MED19, MED21, MED25, MED26, MED28, MED31, MED4, MEF2A, MEF2D, MESP2, METAP1, METAP2, METTL16, METTL23, METTL26, METTL3, METTL4, METTL9, MEX3A, MFNG,
MGA, MGAT2, MGAT3, MGAT5, MGMT, MGRN1, MIB1, MIB2, MIEF2, MIER3, MIMS1, MINDY1, MINDY4, MIS12, MISO1, MIXL1, MKLN1, MKRN2, MLEC, MLF2, MLH3, MLLT11, MLYCD, MMADHC, MMD,
MMP11, MMP14, MMP23B, MND1, MOB1A, MOB2, MOB4, MOCOS, MON1A, MORF4L1, MPDZ, MPG, MPHOSPH9, MPI, MPIG6B, MPLKIP, MPP1, MPPE1, MPV17L, MPZL1, MPZL2, MRAS, MREG, MRI1, MRPL11,
MRPL12, MRPL17, MRPL19, MRPL3, MRPL36, MRPL37, MRPL38, MRPL4, MRPL42, MRPL44, MRPL50, MRPL51, MRPL54, MRPL57, MRPL58, MRPS15, MRPS18A, MRPS2, MRPS26, MRPS28, MRPS30, MRPS35, MRPS6, MSH3, MSH4,
MSH6, MSL1, MSL3, MSMO1, MSRB2, MSTO1, MTA1, MTA2, MTA3, MTARC2, MTCH2, MTCP1, MTDH, MTERF3, MTERF4, MTFP1, MTFR1, MTG1, MTG2, MTHFD1L, MTHFD2L, MTMR12, MTMR3, MTMR4, MTMR7,
MTMR9, MTPAP, MTPN, MTR, MTRF1L, MTX2, MUM1, MUS81, MVB12B, MYBBP1A, MYBL1, MYBL2, MYO5A, MYOG, MZF1, MZT1, NAA11, NAA16, NAA25, NAA30, NAA38, NAB2, NABP1, NABP2, NACC1
